glycerophospholipid biosynthetic process
Xenopus laevis, Gene Ontology annotations

The chemical reactions and pathways resulting in the formation of glycerophospholipids, any derivative of glycerophosphate that contains at least one O-acyl, O-alkyl, or O-alkenyl group attached to the glycerol residue.

Identifier: GO:0046474
Synonyms: glycerophospholipid anabolism; glycerophospholipid biosynthesis; glycerophospholipid formation; glycerophospholipid synthesis; phosphoglyceride biosynthesis; phosphoglyceride biosynthetic process
Parent terms: is a glycerophospholipid metabolic process; is a phospholipid biosynthetic process; is a glycerolipid biosynthetic process
Child terms with annotated genes: GPI anchor biosynthetic process (25); phosphatidylethanolamine biosynthetic process (5); phosphatidic acid biosynthetic process (5); phosphatidylglycerol biosynthetic process (1); phosphatidylcholine biosynthetic process (6); phosphatidylserine biosynthetic process (3); phosphatidylinositol biosynthetic process (4); CDP-diacylglycerol biosynthetic process (6); phosphatidylinositol phosphate biosynthetic process (26)
Aspect: biological process
Evidence codes: IEA electronic annotation

Genes annotated directly: acts upstream of or within, IEA (6):
dgke.L, dgke.S, mtmr3.L, mtmr3.S, mtmr4.L, mtmr4.S

Further genes annotated to more specific terms (79):
- bpnt1.L (3'(2'), 5'-bisphosphate nucleotidase 1 L homeolog)
- bpnt2.L (3'(2'), 5'-bisphosphate nucleotidase 2 L homeolog)
- bpnt2.S (3'(2'), 5'-bisphosphate nucleotidase 2 S homeolog)
- cdipt.L (CDP-diacylglycerol--inositol 3-phosphatidyltransferase L homeolog)
- cds1.L (CDP-diacylglycerol synthase 1 L homeolog)
- cds2.L (CDP-diacylglycerol synthase 2 L homeolog)
- cds2.S (CDP-diacylglycerol synthase 2 S homeolog)
- cept1.S (choline/ethanolamine phosphotransferase 1 S homeolog)
- chpt1.L (choline phosphotransferase 1 L homeolog)
- chpt1.S (choline phosphotransferase 1 S homeolog)
- dpm1.L (dolichyl-phosphate mannosyltransferase polypeptide 1, catalytic subunit L homeolog)
- dpm1.S (dolichyl-phosphate mannosyltransferase polypeptide 1, catalytic subunit S homeolog)
- gpam.L (glycerol-3-phosphate acyltransferase, mitochondrial L homeolog)
- gpam.S (glycerol-3-phosphate acyltransferase, mitochondrial S homeolog)
- gpat3.L (glycerol-3-phosphate acyltransferase 3 L homeolog)
- impa1.L (inositol(myo)-1(or 4)-monophosphatase 1 L homeolog)
- impa1.S (inositol(myo)-1(or 4)-monophosphatase 1 S homeolog)
- impa2.L (inositol(myo)-1(or 4)-monophosphatase 2 L homeolog)
- impa2.S (inositol(myo)-1(or 4)-monophosphatase 2 S homeolog)
- inpp1.L (inositol polyphosphate-1-phosphatase L homeolog)
- lipi.L (lipase, member I L homeolog)
- lipi.S (lipase, member I S homeolog)
- mboat7.L (membrane bound O-acyltransferase domain containing 7 L homeolog)
- mppe1.L (metallophosphoesterase 1 L homeolog)
- pcyt1a.L (phosphate cytidylyltransferase 1A, choline L homeolog)
- pcyt1b.S (phosphate cytidylyltransferase 1B, choline S homeolog)
- pcyt2.L (phosphate cytidylyltransferase 2, ethanolamine L homeolog)
- pemt.L (phosphatidylethanolamine N-methyltransferase L homeolog)
- pgap2.L (post-GPI attachment to proteins 2 L homeolog)
- pgap3.L (post-GPI attachment to proteins 3 L homeolog)
- pgap4.L (post-GPI attachment to proteins GalNAc transferase 4 L homeolog)
- pgs1.S (phosphatidylglycerophosphate synthase 1 S homeolog)
- pi4k2a.L (phosphatidylinositol 4-kinase type 2 alpha L homeolog)
- pi4k2b.L (phosphatidylinositol 4-kinase type 2 beta L homeolog)
- pi4k2b.S (phosphatidylinositol 4-kinase type 2 beta S homeolog)
- pi4ka.L (phosphatidylinositol 4-kinase, catalytic, alpha L homeolog)
- pi4ka.S (phosphatidylinositol 4-kinase, catalytic, alpha S homeolog)
- pi4kb.L (phosphatidylinositol 4-kinase, catalytic, beta L homeolog)
- piga.L (phosphatidylinositol glycan anchor biosynthesis class A L homeolog)
- pigb.S (phosphatidylinositol glycan anchor biosynthesis class B S homeolog)
- pigc.L (phosphatidylinositol glycan anchor biosynthesis class C L homeolog)
- pigc.S (phosphatidylinositol glycan anchor biosynthesis class C S homeolog)
- pigf.L (phosphatidylinositol glycan anchor biosynthesis class F L homeolog)
- pigf.S (phosphatidylinositol glycan anchor biosynthesis class F S homeolog)
- pigg.S (phosphatidylinositol glycan anchor biosynthesis class G S homeolog)
- pigk.S (phosphatidylinositol glycan anchor biosynthesis class K S homeolog)
- pigl.L (phosphatidylinositol glycan anchor biosynthesis class L L homeolog)
- pigm.L (phosphatidylinositol glycan anchor biosynthesis class M L homeolog)
- pign.S (phosphatidylinositol glycan anchor biosynthesis class N S homeolog)
- pigo.L (phosphatidylinositol glycan anchor biosynthesis class O L homeolog)
- pigp.L (phosphatidylinositol glycan anchor biosynthesis class P L homeolog)
- pigq.L (phosphatidylinositol glycan anchor biosynthesis class Q L homeolog)
- pigq.S (phosphatidylinositol glycan anchor biosynthesis class Q S homeolog)
- pigs.L (phosphatidylinositol glycan anchor biosynthesis class S L homeolog)
- pigu.L (phosphatidylinositol glycan anchor biosynthesis class U L homeolog)
- pigw.S (phosphatidylinositol glycan anchor biosynthesis class W S homeolog)
- pigx.L (phosphatidylinositol glycan anchor biosynthesis class X L homeolog)
- pik3c2a.L (phosphatidylinositol-4-phosphate 3-kinase catalytic subunit type 2 alpha L homeolog)
- pik3c2a.S (phosphatidylinositol-4-phosphate 3-kinase catalytic subunit type 2 alpha S homeolog)
- pik3c3.L (phosphatidylinositol 3-kinase catalytic subunit type 3 L homeolog)
- pik3ca.S (phosphatidylinositol-4,5-bisphosphate 3-kinase catalytic subunit alpha S homeolog)
- pik3cb.L (phosphatidylinositol-4,5-bisphosphate 3-kinase catalytic subunit beta L homeolog)
- pik3cb.S (phosphatidylinositol-4,5-bisphosphate 3-kinase catalytic subunit beta S homeolog)
- pik3cg.S (phosphatidylinositol-4,5-bisphosphate 3-kinase catalytic subunit gamma S homeolog)
- pik3r1.S (phosphoinositide-3-kinase regulatory subunit 1 S homeolog)
- pip4k2c.S (phosphatidylinositol-5-phosphate 4-kinase, type II, gamma S homeolog)
- pisd.L (phosphatidylserine decarboxylase L homeolog)
- pisd.S (phosphatidylserine decarboxylase S homeolog)
- pisdl.L (phosphatidylserine decarboxylase like L homeolog)
- pld1.L (phospholipase D1 L homeolog)
- pld1.S (phospholipase D1 S homeolog)
- pld2.L (phospholipase D2 L homeolog)
- ptdss1.S (phosphatidylserine synthase 1 S homeolog)
- ptdss2.L (phosphatidylserine synthase 2 L homeolog)
- ptdss2.S (phosphatidylserine synthase 2 S homeolog)
- tmem150a.L (transmembrane protein 150A L homeolog)
- uvrag.L (UV radiation resistance associated L homeolog)
- uvrag.S (UV radiation resistance associated S homeolog)
- vac14.L (Vac14 homolog L homeolog)
